Organism: Rattus norvegicus
Source: Gene Ontology annotations
Aspect: biological process
Evidence codes: IBA biological aspect of ancestor; IDA direct assay; IEA electronic annotation; ISO sequence orthology; ISS sequence or structural similarity

Genes annotated directly (7):
- Plaat3 (phospholipase A and acyltransferase 3): involved in, ISS; IBA; ISO
- Plaat5 (phospholipase A and acyltransferase 5): acts upstream of or within, IDA PMID:19000777; ISO | involved in, IBA; ISO
- Naaa (N-acylethanolamine acid amidase): involved in, ISS; IEA; ISO
- Abhd4 (abhydrolase domain containing 4, N-acyl phospholipase B): involved in, ISO
- Plaat1 (phospholipase A and acyltransferase 1): involved in, IBA; IEA; ISO
- Pla2g4e (phospholipase A2, group IVE): involved in, ISO
- Napepld (N-acyl phosphatidylethanolamine phospholipase D): involved in, ISS; IBA; ISO

GO term: N-acylphosphatidylethanolamine metabolic process
The chemical reactions and pathways involving N-acylphosphatidylethanolamines. An N-acylphosphatidylethanolamine is a phosphatidylethanolamine substituted at nitrogen by an acyl group.
Identifier: GO:0070292
Synonyms: N-acylphosphatidylethanolamine metabolism; NAPE metabolic process; NAPE metabolism
Parent terms: is a phosphatidylethanolamine metabolic process
